Organism: Xenopus laevis
Source: Gene Ontology annotations
Aspect: biological process
Evidence codes: ISS sequence or structural similarity

Genes annotated directly (1):
- gpr137b.L (G protein-coupled receptor 137B L homeolog): acts upstream of or within, ISS

GO term: negative regulation of bone resorption
Any process that stops, prevents, or reduces the frequency, rate or extent of bone resorption.
Identifier: GO:0045779
Synonyms: down regulation of bone resorption; down-regulation of bone resorption; downregulation of bone resorption
Parent terms: is a regulation of bone resorption; is a negative regulation of bone remodeling
Regulates: negatively regulates bone resorption
